peroxisome biogenesis disorder 2B
Rattus norvegicus, Rat Genome Database disease ontology annotations

A peroxisomal biogenesis disorder that has material basis in homozygous mutation in the PEX5 gene on chromosome 12p13.3.

Identifier: DOID:0080622
Synonyms: PBD2B
Parent terms: is a autosomal recessive disease; is a peroxisomal biogenesis disorder; is a adrenoleukodystrophy
Evidence codes: ISO sequence orthology

Genes annotated directly (1):
- Pex5 (peroxisomal biogenesis factor 5): ISO from OMIM; ISO from ClinVar PMID:10462504
